Organism: Rattus norvegicus
Source: miEAA, miRWalk GO mature

microRNAs (1):
- rno-miR-134-5p

microRNA set: GO0034063 stress granule assembly
